Organism: Homo sapiens
Source: Harmonizome dataset HMDB Metabolites of Enzymes
Set type: metabolite
Association: protein-metabolite associations by manual literature curation
Measurement: association by literature curation

Genes (34):
CEL, PNPLA4, LIPC, APOA5, CPT1B, MGLL, MOGAT1, APOA1, APOE, CPT1A, APOB, CETP, CES1, CD36, PNLIP, LIPF, PNPLA3, DGAT1, P4HB, APOA4, SLC27A1, LIPE, CPT2, MOGAT3, LIPA,
PNLIPRP1, MTTP, PLB1, APOC3, DGAT2, LPL, MOGAT2, PNLIPRP2, LIPG

Set: TG(22:1(13Z)/22:2(13Z,16Z)/22:6(4Z,7Z,10Z,13Z,16Z,19Z))
Link: http://www.hmdb.ca/metabolites/HMDB51763
